Gene set: PMC3145766-pone.0022856.s007.xlsx-Down-reg-overrep-bp-BINGO-Unnamed 239
Species: Homo sapiens
Database: Enrichr library Rummagene signatures
Study: PMC3145766
Set type: gene sets mined from supplementary tables of open-access papers
Resource: https://rummagene.com/

Labelled down (10):
ADHFE1, APLNR, EIF3B, FAR2, HJURP, PCK2, PIF1, PRDX3, RFWD3, TARS1
